Organism: Homo sapiens
Source: Enrichr library TISSUES Experimental 2025
Set type: genes or proteins expressed in a tissue or cell type
Resource: https://tissues.jensenlab.org/Search

Genes (950):
PROKR1, FOXG1, EEPD1, ITCH, SRCIN1, SPECC1L, GATA4, CNPY1, NLRP1, APOE, RTN1, MYF6, EPGN, SECISBP2L, PGLYRP4, CAMKV, PDE2A, EXOC3L1, C1S, FGFBP2, HERC1, SSMEM1, OAZ1, BTBD18, SMN2,
TSPYL2, VPS51, TMIGD1, SPRY3, ASB5, USF2, USP9X, TMPRSS13, PDZK1IP1, CALR, MYEOV, LAPTM4B, LANCL1, SERF1A, KIAA0232, RTP2, HLX, VSNL1, SERF2, ADAMTS20, ENPEP, MZT1, JMJD8, TAF7, LGI1,
APMAP, NDUFA10, UQCRC1, SH2D7, PLA2G4D, H2BW1, BAIAP2L2, GP6, ZFP36, GORASP1, UQCRFS1, TP53INP2, LOXL4, UBE2U, C1QTNF2, LCE3E, FOXF1, EVX2, SLC25A39, SPIC, MFN2, HDAC11, NFAM1, ATP6V1B2, ABHD1,
GDF5, CLPSL2, STMN2, HPCAL4, RREB1, LRIT3, DDAH1, DNASE1L3, GABBR1, SPNS2, NNAT, NUDC, IL13, RLIM, TBCB, RFPL4AL1, SYN1, GPR139, IGSF8, KIF1A, ADGRG4, RGCC, TXNDC8, PPIAL4A, RNF13,
CD163, RDH16, DBNDD2, RAN, MDH2, PRDX1, KLF13, RTL4, RPL7L1, TMEM54, PCDHB13, MARCHF6, SIM2, NR1H4, DPYS, SH3GL2, HOXC5, ZCRB1, YPEL2, PSPC1, MCMDC2, NME2, SUPT4H1, HOXA7, CDC25C,
GJC3, ATP6V1A, TAGLN, KRTAP23-1, CCDC42, FUT4, RTN4, CHP2, NLRP7, HTR1D, EPB41L1, CBLL2, POU2AF1, GIT1, TRUB2, FITM1, PTCH2, OR56B4, LCN10, SLC71A1, SIPA1L1, FAM216B, TANC2, SYT5, ATP6V1H,
PPP3R2, CHST8, SMARCC2, CNTNAP1, CES3, CNTN1, KIF25, FOXS1, RAB12, PPP2R1A, PIF1, MRPL51, FCRL3, ATP1A3, GPR137, BSX, ERVFRD-1, DNAI7, ANKRD30A, AMDHD1, NAPG, NOXO1, AGMO, PTGIR, GUCY2C,
HEATR9, HOXB9, NR5A2, DCLK1, IGF2BP3, WDR37, SEPTIN7, KCNIP2, CXXC5, HOXD11, TMPRSS3, GPR132, ATF4, FFAR4, HPCA, ALDOC, CABP5, OR4C3, TMEM167A, MAGEA11, MAP3K19, ASTN1, FAM53A, EIF2S3, GARIN6,
SCGB2B2, SPARCL1, COL23A1, BATF2, ANKRD12, ATP8B1, MAP4, KRT38, MARCKS, LSMEM1, BDKRB1, OR52E2, ZNF683, TAS1R1, RNPC3, PACSIN1, GDI1, YWHAH, HAND1, KDM4E, GAS2L3, CATSPERQ, KATNBL1, RPSA, SLC22A24,
LTK, KLHL30, EPHB6, DPPA2, SCAND3, RAB3IP, SEPTIN3, CACNG4, ADAM29, TALDO1, DNAJB5, FMNL2, NKX6-1, KRT6B, RPL6, PDCD6IP, CST8, GOT1L1, NPIPA2, GJD4, BEX5, CCL3, BICDL2, PSMD2, CELF5,
KLHL6, CKMT1A, GAP43, TMEM59, GBX2, TCEAL4, MTCH1, SLC4A10, ARHGEF38, BHLHE41, TDRD1, UTP3, PHLDA2, SIRPG, SYS1, CKLF, HS3ST1, MCRS1, FOXC2, CNBD2, DROSHA, LHX5, IL10, OAT, DRICH1,
RAB3A, LIPK, TMEM167B, SPDYE3, XRCC6, EGLN3, TTLL6, RPS3A, ZFR, HBA2, BRSK2, KRTAP2-2, H2AP, PPFIA2, LRRC74B, KDM5C, LDOC1, HNRNPA1L2, KRT1, KRTAP3-3, IFT38, CT83, AP2A1, NLGN2, GARS1,
OTX1, CINP, WASF1, DYNC1H1, EVC2, SH2D3A, NUPR1, SIRPA, DOCK4, TGM6, SF3B2, LOC102723553, RPL13A, SYNJ1, KLF3, FAM163B, MCEMP1, CIAO1, GRXCR1, GABRP, NME4, HSP90B1, SLC1A3, SLC12A5, CNBP,
TMBIM4, SORT1, PRKAR2B, NR2F1, IFT22, PTPN11, P4HB, KIF23, ABCG5, DLEC1, MCCD1, CCNK, DENND2C, AP2M1, DPYSL2, ATP1B2, CLRN3, LANCL3, CYP4Z1, EDA, CKAP5, FST, ATP5F1A, IL7R, WASHC5,
KCNK12, YIPF7, AKR1B1, EIF3CL, LANCL2, SLC39A5, TRAP1, FRRS1L, PDE1B, NUP62CL, IRS4, SCN7A, WNT3A, RPS19, GLTPD2, B4GALNT1, OR8S1, GLI2, GDF6, GARIN5B, MDM2, RPL7, SKOR1, EIF4A2, DNAJC6,
KRT37, TPTE, MAP6, CENPU, YWHAZ, KANK4, CD164, BLCAP, PLSCR5, NLRP13, UTS2, PAQR8, RPL5, CIPC, MAGEB10, PNPLA6, RFPL4A, CCDC141, CAMK2N2, TAF13, NR4A1, CRHR2, OTOP1, FAAP24, OR4K15,
OR2K2, FOXD3, KLHL14, FOXRED2, FGG, MAGEB5, EIF4H, FBXL5, SLC9A4, ADGRG7, BICC1, PEAK3, HOXB8, SAMD8, ZP2, MRFAP1, SSNA1, CAMK2N1, NLRP11, CYSRT1, ZNF80, ALDH9A1, PTPRZ1, CHODL, MAGEH1,
CEACAM21, TKT, SYT7, CCT3, TCEAL8, USP50, SUCLA2, ATP6V0E2, RND1, LCE3D, TRAIP, IL12B, PADI2, CLIP4, HSPA5, NUDT3, CS, CPA1, PLCB1, CD300C, DLX2, BCAP29, SOX3, DIPK1C, LIFR,
CAPN12, KIF14, SCOC, WDR7, SNAP25, REP15, DBH, KATNB1, ZDHHC22, KRT36, ACTR1A, SFXN1, HSPA1A, CORO1C, DEPDC1B, ARRDC3, CCNB3, ZBTB47, FBXO2, PCYT2, DDX39B, EIF3E, ACO2, GCNT7, AGBL2,
NMNAT2, OAZ3, CA2, AURKA, KRTAP8-1, ROCK2, IDS, FBXW5, STX1B, PPT2, NRCAM, CDT1, BORA, LRRC9, MSL1, ILF2, ZBED11, P2RX1, CACNG1, RAB11FIP4, FAM111B, OR1K1, PDE11A, DYNLL2, TNFRSF1A,
OSGIN1, MSX2, STRBP, PLEKHB2, KLHL2, ZFP1, NDUFB4, UTP11, SOX4, SOCS1, NPIPA9, MTCL3, KASH5, KRTAP20-4, ACOT6, RGMB, LIPN, PNRC2, HIP1, DMTF1, THRSP, TFAP2C, ACTR10, LCAT, POMP,
CHST1, EPS15L1, ABCA2, NUMA1, NTRK1, TMPRSS4, FANCE, RFESD, PNMA8A, CKMT1B, ATP1B1, TREML4, SHISA2, HESX1, NRM, MCTP2, CMTM2, SEPTIN2, SLBP, SLC43A1, RHOD, S100A5, TMC3, PRPF8, ANXA2R,
SOD1, BUB1B, OR8B4, EEIG1, HAL, FAM186A, FBXO41, PLA2G2A, PTPRS, ZFAND2A, DYNC1LI2, ENO1, WNK1, LHX9, MT1F, OR4N4, SLC4A9, KRT3, WASF3, ADGRG5, NDUFV1, HR, EXOC5, GTF2A1, CAPN6,
KRT2, C4A, KRT77, KLK10, MLLT1, PRG2, RFPL3, ECHS1, MPZL3, CCIN, APOB, GTF3A, HIPK2, LKAAEAR1, PCDHB7, JAZF1, IL18R1, INTS1, YPEL5, USP44, ALDH6A1, EN1, SSC5D, PEBP1, PTGIS,
ANKUB1, KIF5C, QDPR, PFKP, TNR, PRSS37, NSG2, SNN, TUBA3D, AXDND1, RUVBL2, SMIM15, PAX4, MYADML2, PCDHB3, EIF5, MMD, ADH6, ATP2A2, ABI2, RAET1E, GJA1, STXBP1, RTP3, YPEL3,
IARS1, TPI1, RPS18, ABHD2, CHI3L2, IL15, BDKRB2, EPC2, MED6, HASPIN, TNFRSF6B, BTBD8, PAFAH1B1, EPS8L3, DBN1, LRRC46, UHMK1, TRIM37, NLRP12, EPHA1, H4C7, NAPB, EFCAB3, SAMD15, RBM46,
GLT6D1, DDIAS, HSD11B1L, FAM180A, KRT71, TMEM31, KCNJ13, ZNF26, CXCL1, SHC2, NDUFA12, AOX1, LCT, SDHAF2, MRPL46, CFTR, NCAM1, ADIG, NPIPA5, SF3B1, SMAGP, SPAG11B, ELP5, SLC3A1, RABGAP1,
CXCL11, ATP6V0A4, OXCT2, VSX2, HCN2, GPR150, HOXA6, TMBIM6, FZD10, DRC7, RNF133, PRDM14, NONO, HOXA9, IFNB1, EFNA4, TAS2R14, UCHL1, EIF4A1, ZNF70, HACD3, HNRNPA2B1, TRIML1, FKBP3, TPPP,
OR2D3, FAM219B, SEC31A, CALHM3, RNASE11, PFKM, NT5DC1, ANK2, CTF1, MYO5A, GINS4, MSMP, IL33R, TULP2, TCF21, RTN3, METTL27, KRT33B, CANX, GNAZ, DNM3, KRT25, TPD52L3, NGEF, SV2A,
RBM44, APOBEC3A_B, TMEM14A, MORN2, CCKAR, NAP1L1, SLC5A9, PAQR6, ABAT, ABHD16A, SPTBN1, ATP5PB, B4GALT2, TRAPPC10, MARCHF10, POU3F3, BTBD6, KMO, SRRM2, APOBEC3D, NKX3-2, MORF4L2, ATP1A2, PTF1A, RIPPLY3,
DEFB132, FAM187B, KRT27, CCDC182, SLC6A17, NXPH1, GJA5, HPX, PIP4K2A, CSRNP2, KRTCAP2, BEND6, KMT2E, LDHC, LBX1, PTH2R, JPH4, CARD14, VARS1, GLIS1, CKB, SEC11A, ADGRG3, DIP2A, RPS3,
RSPH10B, LOC100288966, MGLL, ZFP36L2, BPIFB6, PHACTR3, TNS1, PPIB, NRGN, BMF, PITPNB, ACSM4, SIRT2, LRTM1, NEFM, RPL37, NPSR1, ALOXE3, HNRNPA3, LGSN, BHLHA9, MYO18B, ZNF792, GCC2, TLE5,
ESR2, GGT7, ZC3HAV1L, POSTN, ACTR1B, CDC42BPB, AP3D1, EPM2AIP1, TRIM2, SUGP1, TBX19, LRPAP1, EME1, DCTN1, AADACL2, CREM, UNC93A, CDC42SE1, KCTD12, FXYD2, TNFRSF11A, ST6GALNAC2, UMAD1, USF1, KAZALD1,
OXTR, RTL6, SLC13A4, MRFAP1L1, EFCAB6, NPIPA8, FTMT, HSPA1B, OLA1, SPINT1, SERPINA10, GPR137B, SFPQ, NPTX1, CPB2, HOXA4, MS4A12, NUCKS1, ADAMTSL5, OR51G1, FGF4, GNPTG, UTS2B, AMER2, LIPT2,
CES5A, NLRC4, GANAB, TEF, SLFN12, VWA2, NARS1, GOLT1A, GPR45, SPINK13, XKR9, SP9, GFAP, OSBPL1A, AP1M2, FGA, LEKR1, FGF5, CHRNA3, LRRC47, FYRD1, PARPBP, RASGRF2, BIRC7, ATP5PD,
C4B, RING1, ASTL, DCTN2, OVOL3, PPP1R36, PLET1, TXNL4A, SNAI1, IL9R, CDCA7, CSF2RB, LTB4R2, BEX3, GPAT3, KIF5A, CORO1A, SELENOH, OTP, LDLRAD2, RAP1GAP2, RAPGEF2, SIL1, EFCAB10, TCF25,
TAF9B, AMOT, TNK1, CD8B, KLHL9, KERA, MATCAP1, NOP53, BBS2, SSBP3, OBP2A, RHOBTB2, MARK2, TRPV4, CLASP2, KRT4, AP1G1, VPS52, SOX17, ATAD3C, NMBR, TCP10L, ARV1, NCKAP1, GFRA3,
PPP3CB, KRT28, CYTIP, HNRNPK, ZBTB18, INO80B, BASP1, CHRNB3, VEGFD, TDO2, KRT32, ARCN1, PRDX2, MEOX1, CCDC159, ZNF146, GLYATL3, MAP1B, FAM9A, EEF1AKMT3, GPS2, SEMG2, FGF17, MYB, RAB41

Set: CEREBRAL CORTEX
